Module: M16.102
Species: Homo sapiens
Database: BloodGen3 blood transcription modules
Module aggregate: A33
Method: co-expression across 16 blood transcriptome conditions

Genes (17):
AP5B1, CAMKK2, CBS, CMTM4, LOC642780, NDST1, NDUFAF5, NLRP12, PLD1, SIRPD, TDRD9, TFEB, TMEM144, TMEM45B, TNNI2, VPS8, ZNF516
